Organism: Homo sapiens
Source: miEAA, miRBase Seed family mature

microRNAs (2):
hsa-miR-10396a-5p, hsa-miR-744-5p

microRNA set: GCGGGGC
